L-valine catabolic process
Pseudomonas aeruginosa PAO1, Gene Ontology annotations

The chemical reactions and pathways resulting in the breakdown of L-valine.

Identifier: GO:0006574
Synonyms: valine breakdown; valine catabolism; valine degradation
Parent terms: is a branched-chain amino acid catabolic process; is a proteinogenic amino acid catabolic process
Aspect: biological process
Evidence codes: IBA biological aspect of ancestor; IEA electronic annotation

Genes annotated directly (5):
- mmsA (methylmalonate-semialdehyde dehydrogenase): involved in, IBA; IEA
- mmsB (3-hydroxyisobutyrate dehydrogenase): involved in, IEA
- PA0130 (3-oxopropanoate dehydrogenase): involved in, IBA
- PA0744 (enoyl-CoA hydratase): involved in, IBA
- PA0747 (aldehyde dehydrogenase): involved in, IBA
